Cell type: Intestinal stem cell, Small intestine
Species: Homo sapiens
Database: CellMarker 2.0
Cell Ontology: CL:0000034
Tissue: Small intestine
Condition: normal

Marker genes (11):
- ALCAM (activated leukocyte cell adhesion molecule): reported as CD166; company (PMID )
- ASCL2 (achaete-scute family bHLH transcription factor 2): company (PMID )
- BMI1 (BMI1 proto-oncogene, polycomb ring finger): company (PMID )
- BMPR1A (bone morphogenetic protein receptor type 1A): reported as ALK3; company (PMID )
- CD24 (CD24 molecule): company (PMID )
- DCLK1 (doublecortin like kinase 1): company (PMID )
- EPHB2 (EPH receptor B2): company (PMID )
- LGR5 (leucine rich repeat containing G protein-coupled receptor 5): company (PMID )
- Musashi-1: company (PMID )
- SOX9 (SRY-box transcription factor 9): company (PMID )
- Telomerase Inhibitors: company (PMID )
